clathrin-coated vesicle
Homo sapiens, Harmonizome dataset COMPARTMENTS Curated Protein Localization Evidence Scores

A vesicle with a coat formed of clathrin connected to the membrane via one of the clathrin adaptor complexes. (Gene Ontology, GO_0030136)

Set type: cellular component
Association: protein-cellular component associations by integrating evidence from manual literature curation
Measurement: association by literature curation

Genes (206):
CLN3, AP1M1, TNK2, RAB14, SNX9, CLTCL1, PHETA1, PHETA2, SEPTIN5, TMED9, FURIN, WIPI1, FCHO2, NCALD, DAB2, DENND1A, CEMIP, COPS5, AP1M2, TYRP1, NUMB, PIK3C2A, GOPC, STEAP2, AFTPH,
RASSF9, HIP1, STX6, DTNBP1, TOR1A, OCRL, AP2S1, AP2A1, VAMP3, VAMP2, GABRA2, SYN3, COPS4, SNAPIN, RAB27B, CLINT1, PPT1, SYP, DMXL2, MYO6, GGA2, SLC2A4, PICALM, AP1G1, AP1G2,
RAB35, HIP1R, SLC17A5, SYT4, AP2M1, SYT1, AMPH, VWF, AP1B1, CLTC, SPG21, AP1S1, SCYL2, IGF2R, SGIP1, SYNGR3, GAD2, HLA-DRB1, HLA-DRB4, HLA-DRB3, TMED10, OTOF, SEMA4C, GAD1, RPH3A,
MT3, CLVS2, HLA-DPA1, SH3GL2, HLA-DRB5, APOB, NECAP2, FCGR1BP, FCGR1A, HLA-DRA, MALL, DNAJC5, SORT1, CLTA, ICA1, BRSK1, CD207, CLVS1, TPRG1L, CD74, HSPA8, RAB11B, SLC30A3, HLA-DPB1, RAB3A,
SYT11, AAK1, WNT5A, CTLA4, ROR2, SLC17A6, AP2B1, ECE1, SLC17A7, APBA1, LDLR, DVL2, AP2A2, SLC32A1, GRIN1, HCRT, SV2A, HLA-DQA2, SV2C, SYN1, SV2B, SLC18A1, SLC18A2, MME, HLA-DQA1,
HLA-DQB2, SNCAIP, EPN3, HLA-DQB3, SLC17A8, HLA-DQB1, SYNRG, FZD2, TMEM163, SLC6A17, FZD5, SLC18A3, TRAPPC4, FZD4, RAB5A, MTMR2, ATP7A, VTI1A, SVOP, GIPC1, VTI1B, DVL1, SYNPR, DLG4, SYPL1,
SYPL2, SCAMP1, SYT5, PI4K2A, SLC2A8, TRIM9, STX1A, CADM1, DDC, RAB3B, RAB3C, SYT7, SYT10, SYT3, SYT17, SYT2, SYT6, SNCA, SYT9, SYT8, SEPTIN6, SYNGR2, TH, SLC40A1, DOC2A,
DOC2B, CDK16, LMBRD1, GRIN2A, GRIN2B, SPHK1, BDNF, CACFD1, RAB8B, RAB8A, EPN2, SYTL4, ATP6V0D1, LGI3, NECAP1, RGS19, CLTB, LRRK2, PCLO, DRD2, KIF3A, SYNGR1, AQP2, SYN2, STON2,
GRIA1, GRIA2, CTTNBP2, KCNK9, BIN1, EPS15
